TFE3 (transcription factor binding to IGHM enhancer 3)
Homo sapiens, ChEA3 tissue library, breast

Content: genes co-expressed with the factor in samples of this tissue

Co-expressed genes (300):
ZBTB47, MYO1C, PNPLA2, SYNPO, PLEKHM2, AGPAT2, NUCB1, PALM, LAMB2, EHD2, CTIF, SCRN2, AL513122.2, BOK, ITGA7, AOC3, SNTA1, TRIM8, TNS2, ECE1, TRARG1, PTPN23, ABL1, PIP5K1C, BAG6,
CYB5R3, RETSAT, TNS1, HSPB6, WDR81, ASPNAT, ENG, TBKBP1, HSPG2, LIPE, ZDHHC1, CIC, SEMA3G, SCAP, LZTS2, VEGFB, SLC12A4, CEBPA, FKBP8, LRP1, RAB3IL1, USP19, NPR1, NLRX1, PKDCC,
GLIS2, ARHGEF17, ADGRA2, C1QTNF1, ZNF865, SKI, SELENON, GPD1, PLIN4, EML3, RASIP1, PLD3, CAMTA2, HECTD3, NCKAP5L, RAPGEF1, ARHGEF40, WDTC1, ZCCHC24, APBB1, AC255361.1, LRP5, LTBP3, ANGPTL2, ADD1,
IP6K1, GPX3, CD248, SCAF1, MAP3K11, SLC39A13, HSPB7, ROBO4, TMEM129, MCAM, KANK3, SUN2, CNOT12, OTUD5, NCKIPSD, LTBP4, SH3GL1, FNDC4, HSPA12B, PSKH1, SORBS1, PPP2R5B, KCNIP2, CAVIN1, SRF,
SYVN1, MGAT1, CYGB, RAB11FIP5, VAT1, SIX5, MOCS1, DCHS1, WFS1, LRP3, MAP1S, LIMS2, CIDEC, TMEM184B, STK40, MGLL, SORBS3, GHDC, VWF, FAM234A, RP11-958N24.1, RUSC2, NOTCH4, POLRMT, MED16,
CSF1, CD99L2, TLN1, BAP1, EXOC3L1, ARHGEF15, DLL4, GDPD5, TMEM37, TSPAN9, STRN4, CDH5, PC, TAB1, PFKFB3, C14orf180, TMEM109, MAFK, TNXB, NFIC, PEA15, ABHD14B, NATD1, ADRA2A, SCAMP4,
PPP1R9B, TESK1, HDAC5, FBXW5, BET1L, CNTFR, TCN2, SLC7A10, PHETA1, PRKCSH, ACADS, NAGLU, RNH1, SIDT2, ZNF358, MAPK7, PNMA8B, HYAL2, SLC35A4, PLPP1, PLIN1, RAB11B, ZNF219, ATG2A, GRN,
PCIF1, PLPP7, MAP3K6, BCAR1, ZYX, PCBP4, PEX6, ZBTB4, WDR24, BTBD2, FZR1, ARAP3, PRICKLE3, IRF2BP1, DOCK6, GYG2, ITIH5, AP2A1, TNIP1, TNFRSF1A, SBNO2, TMEM259, RNPEPL1, ZER1, HDAC7,
KLHDC8B, CCDC3, GNAI2, TIE1, COL18A1, PPP1R12C, FBLN2, KANK2, ADIPOQ, SMG6, PLEKHO2, TLE2, DAGLA, PARP3, ERF, GNA11, PRAG1, TNRC18, COL4A2, CCDC22, DGAT2, IQSEC2, GJA4, DTX1, CD151,
EGFL7, HEPN1, SGTA, FURIN, ARHGDIA, TEAD3, SCN4B, CTD-2135J3.4, CLDN5, NOTCH3, CSPG4, CASKIN2, NCOR2, CD300LG, RING1, ZC3H7B, PML, DLGAP4, CBX7, ATN1, LONP1, PLEKHH3, PCOLCE2, SF3A2, AMOTL2,
NELFB, LRP10, PFKFB1, LMF2, PTPRS, AQP7P1, LPL, PHC2, PDE2A, PEPD, SH2D3C, ABHD17A, PKD1P1, PLPPR2, DEPP1, UBXN6, INTS1, PCDH12, TP53I13, MLLT1, MAP4, TOLLIP, RUSF1, POFUT2, MXRA8,
ACSS2, SLC38A10, ATP13A2, MINK1, ZFPL1, EFEMP2, TEF, UBTD1, EMILIN1, ALAD, PXN, CPTP, CTBP1, DAB2IP, SIK2, CLCN7, ZNF628, AQP7, MAP7D1, ACVR1C, ZFAND3, PRRC2A, MXD4, CCDC69, PKD1
